# oculocerebrorenal syndrome

Organism: Xenopus laevis
Source: Alliance of Genome Resources disease annotations
Evidence codes: IEA electronic annotation

A syndrome that has material basis in mutation in the OCRL gene on chromosome Xq26 and that is characterized by hydrophthalmia, cataract, mental retardation, vitamin D-resistant rickets, amino aciduria, and reduced ammonia production by the kidney.

Associated genes (2):
- ocrl.L (oculocerebrorenal syndrome of Lowe L homeolog): implicated via orthology, IEA based on OCRL (Hsa)
- ocrl.S (oculocerebrorenal syndrome of Lowe S homeolog): implicated via orthology, IEA based on OCRL (Hsa)

Further genes annotated to more specific terms (2):
cldn19.L, cldn19.S

Identifier: DOID:1056
Synonyms: cerebro oculo renal syndrome; cerebrooculorenal syndrome; Lowe Bickel syndrome; Lowe disease; Lowe oculocerebrorenal syndrome; Lowe syndrome
Parent terms: is a X-linked recessive disease; is a syndrome; is a renal tubular transport disease; is a Metabolic Brain Diseases, Inborn; is a Amino Acid Transport Disorders, Inborn; is a Multiple Abnormalities
Child terms with annotated genes: renal hypomagnesemia 5 with ocular involvement (2)
